Organism: Mus musculus
Source: Gene Ontology annotations
Aspect: molecular function
Evidence codes: EXP inferred from experiment; IDA direct assay; IEA electronic annotation

Genes annotated directly (3):
- Lpcat1 (lysophosphatidylcholine acyltransferase 1): enables, IDA PMID:16704971; IDA PMID:18285344; IEA
- Lpcat2 (lysophosphatidylcholine acyltransferase 2): enables, EXP PMID:17182612; IEA
- Mboat2 (membrane bound O-acyltransferase domain containing 2): enables, IEA

GO term: plasmalogen synthase activity
Catalysis of the reaction: 1-O-(1Z-alkenyl)-sn-glycero-3-phosphocholine + an acyl-CoA = 1-O-(1Z-alkenyl)-2-acyl-sn-glycero-3-phosphocholine + CoA.
Identifier: GO:0047159
Parent terms: is a acyltransferase activity, transferring groups other than amino-acyl groups
